Organism: Mus musculus
Source: miEAA, miRWalk GO mature

microRNAs (15):
- mmu-miR-149-5p
- mmu-miR-7b-5p
- mmu-miR-34b-5p
- mmu-miR-30e-5p
- mmu-miR-9-5p
- mmu-miR-340-5p
- mmu-let-7b-5p
- mmu-miR-210-3p
- mmu-miR-26a-5p
- mmu-miR-181a-5p
- mmu-miR-17-5p
- mmu-miR-19b-3p
- mmu-miR-541-5p
- mmu-miR-425-5p
- mmu-miR-15a-5p

microRNA set: GO0048013 ephrin receptor signaling pathway
